GO term: positive regulation of protein localization to cell cortex
Species: Sus scrofa
Database: Gene Ontology annotations
Description: Any process that activates or increases the frequency, rate or extent of protein localization to cell cortex.
Identifier: GO:1904778
Synonyms: positive regulation of protein localisation to cell cortex; up regulation of protein localisation to cell cortex; up regulation of protein localization to cell cortex; up-regulation of protein localisation to cell cortex; up-regulation of protein localization to cell cortex; upregulation of protein localisation to cell cortex
Parent terms: is a positive regulation of protein localization to cell periphery; is a regulation of protein localization to cell cortex
Regulates: positively regulates protein localization to cell cortex
Aspect: biological process
Evidence codes: IEA electronic annotation

Genes annotated directly (2):
- GPSM2 (G protein signaling modulator 2): involved in, IEA
- NUMA1 (nuclear mitotic apparatus protein 1): involved in, IEA
